Organism: Homo sapiens
Source: Harmonizome dataset WikiPathways Pathways 2024
Set type: pathway
Association: protein-pathway associations from curated pathways
Measurement: association by literature curation

Genes (92):
ACACA AKT1 ARRB1 ARRB2 BCL2 BRAF CACNA1H CAMK2A CASP3 CASP9 CREB1 CRH CRHBP CRHR1 CRHR2 CTNNB1 CXCL8 CYP11A1 CYP11B1 CYP21A2 ECE1 ELK1 ERN1 FOS FOSB
FOSL1 FOSL2 GJA1 GNA11 GNAI1 GNAI2 GNAO1 GNAQ GNAS GNAZ GNB1 GNB2 GNB3 GNB5 GRK3 GRK6 GSK3B HSD3B1 HSD3B2 HSP90AA1 IL18 IL2 IVL JUNB JUND
JUP KRT1 KRT14 LINC02210-CRHR1 MAP2K1 MAP3K5 MAPK1 MAPK14 MAPK3 MAPK8 MAPK9 NCOA2 NFKB1 NFKBIA NOS3 NR4A1 NR4A2 PARP1 PLCG1 PLCG2 POMC PRKAA2 PRKCA PRKCB PRKCD
PRKCI PRKCQ PTK2 RAF1 RAP1B RAPGEF3 RELA RHOA SP1 STAR SULT2A1 TBX19 TCF4 TFAP2A TGFB1 TLR4 TRIM28

Gene list: Corticotropin releasing hormone signaling
Link: https://www.wikipathways.org/pathways/WP2355.html
